Gene list: NCI-H1770
Species: Homo sapiens
Database: Harmonizome dataset GDSC Cell Line Gene Expression Profiles
Description: disease: neuroendocrine carc- cinoma; non-small cell lung cancer (lung primary) (Cell Line Ontology, CLO_0008017)
Set type: cell line
Association: gene-cell line associations by differential expression of gene across cell lines
Measurement: gene expression by microarray

High expression (369):
EEF1G ARMCX3 NOS1AP INE1 ASIC3 KCNH6 DKFZP586I1420 ILF3 SLC17A6 DPP6 FAF1 KIAA1614 FAN1 STMN1 RBM14 DACH1 L2HGDH KIAA0485 ACTL6B KIF14 USP2 SP4 DBF4 UPF3B NHLH2
THOC2 SYN3 SRSF4 CEP350 LRP8 ZNF609 MYO15A NHLH1 POU4F2 IGSF9B RBFOX1 SND1-IT1 HAUS2 SCAF4 EBF2 CNGA3 MUM1 RRM1 ATP2B2 RBM10 ESRRG LDB3 EZH2 SRY TRA2A
KRT84 LUC7L2 POLD2 DDX1 XRCC2 CHAF1B BPESC1 KCNJ5 CNTNAP2 AHDC1 PSPC1 CSDE1 CLSPN ZNF324 KCNJ4 SPTBN5 NEFM CHD5 MT3 CACNA1B CCDC15 IPO9 DEPDC1 ZFHX2 UBE3A
ACTL7A ZMYM5 LRCH4 RAB3GAP2 FANCL ZNF195 DLX4 ONECUT2 ST7L VPS13A ELN NEFL NEK2 RFC2 UNC13A CTRC CPLX2 ALMS1 ST8SIA3 EFHC2 STOML1 ZFHX4 PAXIP1 NAA16 QSER1
KCND2 NECTIN1 FOXN2 SUZ12P1 NCAPD3 SPIN2A GREB1L EFR3B ONECUT1 INTS7 NPPA SNTG1 HCFC2 AP3B2 ATOH1 KCNC1 DGCR5 AGO3 BUB1B NRIP2 ARMC6 KLF13 CEP295 ZMYM2 INTS6
PRKAA2 CEP152 VEZT KLF15 OGFOD1 SETBP1 MFN2 NEUROG1 TMEM163 ARHGAP33 HERC2 B3GAT1 ATAD3A NEFH TRIM66 ICE2 ZNF638 TOP2A HAO1 NUP58 GRK4 LRRC40 POU4F1 TTF2 MTR
GPATCH8 AP4M1 ADD2 CLN6 FUBP1 RPS6KA6 LHX3 HNRNPR MYO19 GNGT1 STX1A SLC66A3 DFFB TRIM33 IQSEC1 HOXD3 DNAJC6 KHK NSUN5P1 HPCA AGK NEUROD2 MPHOSPH10 CACNA2D2 GNAO1
IPO13 NASP HOXA6 SLC30A10 SETD6 KHDRBS2 SHOX2 GRM4 OMG NRXN2 KIF1A MAPKBP1 CCDC88A PPY2P COLEC11 BAZ1B ITGB3BP CCNK SNCB SRPK3 WNK1 KLHL27 POU3F4 TNPO2 LOC647070
MRM2 PPP2R1A SSX2IP CELF1 BRINP2 NUSAP1 CSRNP3 GTF2A1 ACKR5 CAMK2B PPP4R3A ZNF3 KLHDC8A COQ8B AHCTF1 KDM1A FGF9 GFM1 SLC8A2 SUSD4 RAD54L TPR MAST1 TNPO3 DIAPH3
LUC7L3 FANCI F13A1 ZC3H7B KCNB1 MCM3AP-AS1 P2RY1 MYCNOS ARHGEF17 ATP6V0E2 PRR11 RUNX1T1 PGF TIPIN GPR25 CCDC33 SOX14 GALNT11 URB2 CTPS1 ACTR3B ZNF124 HNRNPUL2 ZNF767P SRRM1
SORCS3 KIF1B EFS WASL SMC3 GOLGA8A AQP8 CES1P1 CACNG2 KCNH7 MTOR ATP8A2 NUP93 KCNJ12 BRAF NUDT1 KIF5A TCAP CDKAL1 IL17A CCDC57 THAP3 HNRNPU DUSP26 GNL2
SCML2 TNNI2 ZNF212 HOXD4 PIN4 HMGN2 TTBK2 POU2F1 ASRGL1 ACOT7 PCDH9 HELLS KLF12 ACYP1 NOL4 ZNF430 TTC3 HNRNPA2B1 RO60 SERGEF BUB3 WDR62 DLEU2 CTTNBP2NL GSG1
TRIM24 KLHL29 ZNF160 GALR3 RINT1 ACSL6 ZNF451 SOX11 VSX1 SUGP2 SRRT SYNJ1 PDIA2 MS4A5 SNRNP40 CELSR3 TRAPPC10 SRSF11 RAB11FIP2 ROBO2 HOMER2 RPA2 CCDC70 HOXA10 SNN
PCNT GPR3 FBXO42 FXYD6 MEGF8 SPC25 PDE4C PRPS1 MDN1 GAP43 ENAH KCNH2 PIDD1 MYCN PANK4 ELAVL3 RLF REEP1 SYNGR4 CCDC14 CHST8 SYN2 KCTD3 SLC1A2 USP48
YBX1 YLPM1 PLA2G4B MAP3K6 ZNF536 ZNF562 CPSF4 NKAIN1 GPC6 LCMT2 CDK5RAP2 NRXN1 MAP1B TTC13 RHD CHCHD3 DCAF8 MNX1 MYT1

Low expression (165):
ZWINT, CD99, BCL3, SCN11A, ABI1, TRAF6, ABCC1, RNF7, MRPS18A, ARL1, P2RX4, TMC5, ERP29, COQ10B, TRIOBP, CASP7, DGKA, NAT1, TNFRSF10B, NFKBIE, TRAM1, HLA-F, RGS19, ZNF16, HIF1AN,
ZC3HAV1, IFITM1, PIGG, CTSS, CTDSP2, ATP6V1C1, CAV1, UGGT1, TPBG, MSR1, SEC24D, ATF1, IL6ST, MCRS1, RSU1, IRF4, MSRA, PFKFB3, ELK3, GIMAP5, FYCO1, ARL15, ERBB2, PELO, WDR1,
TMED7, NECTIN2, ADAP1, UGDH, GOLPH3, TRAF3IP2, TMEM39A, ZFYVE16, TMED10, RRAS2, CAPN3, HLA-A, HIGD2A, TMEM127, TICAM1, REST, CLIC1, GYG2, PLEKHB2, ABCA11P, GNRHR, IFNA10, MTRR, TMBIM6, LIMA1,
BLZF1, IFNGR1, ARHGEF10, SRF, SEC62, YIPF3, TNIP2, TAPBP, SDCBP, DERL2, HLA-B, PLK3, TRDMT1, LRCH3, BLOC1S1, COMMD8, UFL1, SERP1, SLC75A1, SGMS1, CASP6, DAZAP2, CCDC69, GM2A, CASP8,
ACAD10, MSRB2, ERO1A, CNN2, FOS, TRIM38, COPB2, MYCL, SLC41A3, PIK3CD, RIDA, MYC, CMTM6, CD53, PON2, IFIT1, TXNDC9, STEAP1, CD82, SERPINB1, UNC50, GALC, ALOX12, TAP2, PIGZ,
CD55, MARCHF8, CSNK1A1, KRT6B, LY96, ERBB3, ATP10D, PLIN3, NOTCH2, ARPC2, MCCC1, CTBS, IRF2, ANXA11, EDEM2, HOMER3, CHMP2B, CAV2, CDK7, SQOR, YBX3, PARP12, IFITM3, LONRF3, RACK1,
FASTKD5, RNF13, UXS1, CD164, MCCC2, CDC50A, EIF2S2, LRP10, MAFG, TMEM33, ZNF175, MAT2B, ZSCAN5A, DTX4, YME1L1
